Organism: Dictyostelium discoideum
Source: Gene Ontology annotations
Aspect: molecular function
Evidence codes: IBA biological aspect of ancestor; IC inferred by curator; IDA direct assay; IEA electronic annotation; ISS sequence or structural similarity; TAS traceable author statement

Genes annotated directly (18):
- abnA (hypothetical protein): enables, IEA; ISS
- abnB (hypothetical protein): enables, IEA; ISS
- abnC (hypothetical protein): enables, IEA; ISS
- abpD: enables, ISS PMID:9700162
- abpE-1: enables, IEA; ISS PMID:16449327
- abpE-2: enables, IEA; ISS PMID:16449327
- ahhA (alpha adducin): enables, ISS PMID:16741867
- cap (cyclase associated protein): enables, IEA; IBA
- cbpC (calcium-binding protein): enables, IDA PMID:15843041
- DDB_G0274997 (SAP DNA-binding domain-containing protein): enables, IBA
- DDB_G0276005 (hypothetical protein): enables, IBA
- DDB_G0292878 (hypothetical protein): enables, IC PMID:21606208; IEA
- myoE (class I myosin): enables, IDA PMID:12032065
- proA (profilin I): enables, TAS PMID:15726806; IEA
- proB (profilin II): enables, TAS PMID:15726806; IEA
- proC (profilin III): enables, TAS PMID:15726806; IEA
- vps16 (hypothetical protein): enables, ISS; IBA
- vps18 (7-fold repeat in clathrin and VPS proteins repeat-containing protein): enables, ISS

Genes annotated directly: enables, IEA (64):
- acpA
- coaA
- cofA (hypothetical protein)
- cofB (hypothetical protein)
- cofC-1 (hypothetical protein)
- cofC-2 (hypothetical protein)
- cofD-1 (hypothetical protein)
- cofD-2 (hypothetical protein)
- cofE (hypothetical protein)
- cofF (hypothetical protein)
- DDB_G0268406 (hypothetical protein)
- DDB_G0269648 (hypothetical protein)
- DDB_G0269708 (SH3 domain-containing protein)
- DDB_G0270132 (hypothetical protein)
- DDB_G0270134 (hypothetical protein)
- DDB_G0272811 (WASP-related protein)
- DDB_G0272855 (hypothetical protein)
- DDB_G0274253 (hypothetical protein)
- DDB_G0275519 (hypothetical protein)
- DDB_G0277613 (hypothetical protein)
- DDB_G0277615 (ADF/cofilin-like domain-containing protein)
- DDB_G0278017 (profilin/allergen superfamily protein)
- DDB_G0278025 (villin headpiece domain-containing protein)
- DDB_G0279449 (villin headpiece domain-containing protein)
- DDB_G0280415 (hypothetical protein)
- DDB_G0281499 (vinculin-related protein)
- DDB_G0281723 (WH2 domain-containing protein)
- DDB_G0282259 (hypothetical protein)
- DDB_G0283161 (hypothetical protein)
- DDB_G0283827 (WASP-related protein)
- DDB_G0283837 (ADF/cofilin-like domain-containing protein)
- DDB_G0284957 (hypothetical protein)
- DDB_G0288031 (leucine-rich repeat-containing protein)
- DDB_G0290593 (hypothetical protein)
- DDB_G0292664 (hypothetical protein)
- DDB_G0295683 (LIM-type zinc finger-containing protein)
- fip-1 (filament-interacting protein)
- fip-2 (filament-interacting protein)
- forA
- forB
- forD
- forE
- forF
- forH
- gefL (Ras guanine nucleotide exchange factor)
- gefV (RasGEF domain-containing protein)
- gmfA (ADF/cofilin-like domain-containing protein)
- gxcD (RhoGEF domain-containing protein)
- gxcZ (IQ calmodulin-binding domain-containing protein)
- hipA (ENTH domain-containing protein)
- limD (LIM-type zinc finger-containing protein)
- scrA (hypothetical protein)
- slob1 (FVYE domain-containing protein)
- slob2 (Slob family protein kinase)
- talB (hypothetical protein)
- twfA (A6 family protein kinase)
- vasP (vasodilator-stimulated phosphoprotein)
- vilA (hypothetical protein)
- vilB (hypothetical protein)
- vilC (hypothetical protein)
- vilD (hypothetical protein)
- vinA (vinculin A)
- wasA (Wiscott-Aldrich syndrome protein)
- wipA (WH2 domain-containing protein)

Further genes annotated to more specific terms (77):
limC, fimD, DDB_G0281049, ponC1, rgaA, myoK, acpB, myoB, abpB, gnrC, myoD, DDB_G0292450, DDB_G0282257, hspB, cbpA, ponC2, abpC, mhcA, hatB, DDB_G0289033, efaAI, ponA, enlA, arcE, mhkA,
ponC5, corA, gnrB, gxcB, efaAII, kif5, myoC, myoM, ponE, ponB, arcC, forG, cbpB, DDB_G0282859, DDB_G0269824, DAip1, corB, myoI, myoJ, ponC4, limD1, ponC3, limE, cmr, gefQ,
pakB, efa1B, mkpA, DDB_G0275731, arcD, cpnA, arcB, gnrA, arcA, gapA, arpB, frpA, hatC, DDB_G0267974, arpC, DDB_G0290575, abpA, sevA, fimA, hatA, ponD, forC, ctxB, DDB_G0283441, DDB_G0293708,
comA, ctxA

GO term: actin binding
Binding to monomeric or multimeric forms of actin, including actin filaments.
Identifier: GO:0003779
Parent terms: is a cytoskeletal protein binding
Child terms with annotated genes: actin monomer binding (20); actin filament binding (112)
